Organism: Homo sapiens
Source: Harmonizome dataset GO Biological Process Annotations
Set type: biological process
Association: gene-biological process associations from curated gene annotations
Measurement: association by literature curation

Genes (24):
- PRLR (prolactin receptor)
- LYN (LYN proto-oncogene, Src family tyrosine kinase)
- GH2 (growth hormone 2)
- ADAM17 (ADAM metallopeptidase domain 17)
- MAPK1 (mitogen-activated protein kinase 1)
- STAT1 (signal transducer and activator of transcription 1)
- GHR (growth hormone receptor)
- SOCS3 (suppressor of cytokine signaling 3)
- IRS1 (insulin receptor substrate 1)
- PRL (prolactin)
- GH1 (growth hormone 1)
- STAT5B (signal transducer and activator of transcription 5B)
- PTPN1 (protein tyrosine phosphatase non-receptor type 1)
- STAT3 (signal transducer and activator of transcription 3)
- JAK3 (Janus kinase 3)
- JAK2 (Janus kinase 2)
- SOCS2 (suppressor of cytokine signaling 2)
- CISH (cytokine inducible SH2 containing protein)
- CSH1 (chorionic somatomammotropin hormone 1)
- PTPN6 (protein tyrosine phosphatase non-receptor type 6)
- IRS2 (insulin receptor substrate 2)
- STAT5A (signal transducer and activator of transcription 5A)
- SOCS1 (suppressor of cytokine signaling 1)
- MAPK3 (mitogen-activated protein kinase 3)

Gene set: jak-stat cascade involved in growth hormone signaling pathway
The process in which STAT proteins (Signal Transducers and Activators of Transcription) are activated by members of the JAK (janus activated kinase) family of tyrosine kinases, following the binding of physiological ligands to the growth hormone receptor. Once activated, STATs dimerize and translocate to the nucleus and modulate the expression of target genes. (Gene Ontology, GO_0060397)
Link: http://amigo.geneontology.org/amigo/term/GO:0060397
